# response to extracellular stimulus (GO:0009991)

Organism: Mus musculus
Source: miEAA, GO Annotations indirect mature

microRNAs (1):
- mmu-miR-122-5p
